# MP_DECREASED_BONE_TRABECULA_NUMBER

Organism: Mus musculus
Source: MSigDB 2026.2.Mm, Mammalian Phenotype Ontology

decreased number of intersecting plates and spicules in cancellous bone which form a meshwork of intercommunicating spaces filled with blood vessels and marrow; in mature bone, the trabeculae are aligned in parallel with the lines of major compressive or tensile force

Members (71):
- Abcb4 (ATP-binding cassette, sub-family B member 4)
- Abhd5 (abhydrolase domain containing 5)
- Acbd5 (acyl-Coenzyme A binding domain containing 5)
- Adipoq (adiponectin, C1Q and collagen domain containing)
- Akr1a1 (aldo-keto reductase family 1, member A1)
- Ano5 (anoctamin 5)
- Bbln (bublin coiled coil protein)
- Ccn3 (cellular communication network factor 3)
- Cebpb (CCAAT/enhancer binding protein beta)
- Chsy1 (chondroitin sulfate synthase 1)
- Ciita (class II transactivator)
- Cldn18 (claudin 18)
- Clec11a (C-type lectin domain family 11, member a)
- Clec2d (C-type lectin domain family 2, member d)
- Cnot3 (CCR4-NOT transcription complex, subunit 3)
- Col1a1 (collagen, type I, alpha 1)
- Col1a2 (collagen, type I, alpha 2)
- Col2a1 (collagen, type II, alpha 1)
- Cthrc1 (collagen triple helix repeat containing 1)
- Eif4e3 (eukaryotic translation initiation factor 4E member 3)
- Fblim1 (filamin binding LIM protein 1)
- Fbn1 (fibrillin 1)
- Fgfr3 (fibroblast growth factor receptor 3)
- Fig4 (FIG4 phosphoinositide 5-phosphatase)
- Fzd9 (frizzled class receptor 9)
- Galc (galactosylceramidase)
- Gas5 (growth arrest specific 5)
- Gna11 (guanine nucleotide binding protein, alpha 11)
- Gt(ROSA)26Sor (gene trap ROSA 26, Philippe Soriano)
- Hfe (homeostatic iron regulator)
- Idh2 (isocitrate dehydrogenase 2 (NADP+), mitochondrial)
- Ifitm5 (interferon induced transmembrane protein 5)
- Ifngr1 (interferon gamma receptor 1)
- Il10 (interleukin 10)
- Inpp5d (inositol polyphosphate-5-phosphatase D)
- Itln1 (intelectin 1 (galactofuranose binding))
- Jak1 (Janus kinase 1)
- Lmna (lamin A)
- Ly6a (lymphocyte antigen 6 family member A)
- Mcph1 (microcephaly, primary autosomal recessive 1)
- Mecom (MDS1 and EVI1 complex locus)
- Mgp (matrix Gla protein)
- Mtnr1a (melatonin receptor 1A)
- Naca (nascent polypeptide-associated complex alpha polypeptide)
- Nlrp3 (NLR family, pyrin domain containing 3)
- Notch2 (notch 2)
- Notch3 (notch 3)
- P3h1 (prolyl 3-hydroxylase 1)
- Pls3 (plastin 3 (T-isoform))
- Ppib (peptidylprolyl isomerase B)
- Rassf2 (Ras association (RalGDS/AF-6) domain family member 2)
- Ror2 (receptor tyrosine kinase-like orphan receptor 2)
- Rps6ka3 (ribosomal protein S6 kinase A3)
- Runx2 (runt related transcription factor 2)
- Scube2 (signal peptide, CUB domain, EGF-like 2)
- Serpinf1 (serine (or cysteine) peptidase inhibitor, clade F, member 1)
- Sh3bp2 (SH3-domain binding protein 2)
- Slc39a13 (solute carrier family 39 (metal ion transporter), member 13)
- Slc39a14 (solute carrier family 39 (zinc transporter), member 14)
- Smpd3 (sphingomyelin phosphodiesterase 3, neutral)
- Son (Son DNA binding protein)
- Stim1 (stromal interaction molecule 1)
- Suco (SUN domain containing ossification factor)
- Tead3 (TEA domain family member 3)
- Terc (telomerase RNA component)
- Tmem119 (transmembrane protein 119)
- Tnfsf11 (tumor necrosis factor (ligand) superfamily, member 11)
- Twsg1 (twisted gastrulation BMP signaling modulator 1)
- Wwox (WW domain-containing oxidoreductase)
- Xylt1 (xylosyltransferase 1)
- Zbtb40 (zinc finger and BTB domain containing 40)

Exact source: MP:0010869
